Organism: Homo sapiens
Source: Harmonizome dataset PFOCR Pathway Figure Associations 2024
Set type: pathway
Association: protein-pathway associations extracted from figures in published literature
Measurement: association by literature curation

Genes (11):
GSK3B, BCL9, CDK14, FOXP1, DKK2, APC, CTNNB1, SOX4, WNT1, WNT3A, HMGA1

Set: PMC10308667__F3
Comprehensive insight into the correlation between ncRNAs and the Wnt/Beta-catenin signalling pathway in gastric cancer pathogenesis (Pathway Figure Optical Character Recognition, )
Study: PMC10308667
Link: https://pfocr.wikipathways.org/figures/PMC10308667__F3.html
